# PMC10376127__F2

Organism: Homo sapiens
Source: Harmonizome dataset PFOCR Pathway Figure Associations 2024
Set type: pathway
Association: protein-pathway associations extracted from figures in published literature
Measurement: association by literature curation

New Insights on the Uptake and Trafficking of Coenzyme Q (Pathway Figure Optical Character Recognition, )

Genes (18):
- ALDH3A1 (aldehyde dehydrogenase 3 family member A1)
- COQ10A (coenzyme Q10A)
- COQ10B (coenzyme Q10B)
- COQ2 (coenzyme Q2, polyprenyltransferase)
- COQ3 (coenzyme Q3, methyltransferase)
- COQ4 (coenzyme Q4)
- COQ5 (coenzyme Q5, methyltransferase)
- COQ6 (coenzyme Q6, monooxygenase)
- COQ7 (coenzyme Q7, hydroxylase)
- COQ8A (coenzyme Q8A)
- COQ8B (coenzyme Q8B)
- COQ9 (coenzyme Q9)
- FDX1 (ferredoxin 1)
- FDX2 (ferredoxin 2)
- FDXR (ferredoxin reductase)
- KLHL27 (kelch like family member 27)
- PDSS1 (decaprenyl diphosphate synthase subunit 1)
- PDSS2 (decaprenyl diphosphate synthase subunit 2)

Study: PMC10376127
Link: https://pfocr.wikipathways.org/figures/PMC10376127__F2.html
